GO term: UDP-N-acetylglucosamine biosynthetic process
Species: Sus scrofa
Database: Gene Ontology annotations
Description: The chemical reactions and pathways resulting in the formation of UDP-N-acetylglucosamine, a substance composed of N-acetylglucosamine, a common structural unit of oligosaccharides, in glycosidic linkage with uridine diphosphate.
Identifier: GO:0006048
Synonyms: UDP-GlcNAc biosynthesis; UDP-GlcNAc biosynthetic process; UDP-N-acetylglucosamine anabolism; UDP-N-acetylglucosamine biosynthesis; UDP-N-acetylglucosamine formation; UDP-N-acetylglucosamine synthesis
Parent terms: is a UDP-N-acetylglucosamine metabolic process; is a nucleotide-sugar biosynthetic process; is a amino sugar biosynthetic process
Aspect: biological process
Evidence codes: IBA biological aspect of ancestor; IEA electronic annotation

Genes annotated directly (5):
- UAP1 (UDP-N-acetylglucosamine pyrophosphorylase 1): involved in, IBA
- GFPT2 (glutamine-fructose-6-phosphate transaminase 2): involved in, IBA; IEA
- UAP1L1 (UDP-N-acetylglucosamine pyrophosphorylase 1 like 1): involved in, IBA
- PGM3 (phosphoglucomutase 3): involved in, IBA; IEA
- GFPT1 (glutamine--fructose-6-phosphate transaminase 1): involved in, IBA; IEA

Genes annotated directly: involved in, IEA (4):
GNPNAT1, GNPDA2, NAGK, GNPDA1
